Spasm of muscle
Homo sapiens, Enrichr library PheWeb 2019

Set type: genes mapped to variants associated with a trait
Resource: http://pheweb.sph.umich.edu/

Genes (11):
ADGRL3, NINJ2, ATP6V1F, KCNA1, RBM19, ST8SIA1, CCDC50, CSMD3, RP11-62N21.1, ATP2B4, TDRD15
